Gene set: squashed vulva WBPhenotype:0006001
Species: Caenorhabditis elegans
Database: WormEnrichr library Phenotypes WormBase 2018
Set type: genes associated with a phenotype

Genes (9):
- pst-1 (Adenosine 3'-phospho 5'-phosphosulfate transporter 1)
- sqv-1 (UDP-glucuronate decarboxylase)
- sqv-2 (Beta-1,3-galactosyltransferase sqv-2)
- sqv-3 (Xylosylprotein 4-beta-galactosyltransferase)
- sqv-4 (UDP-glucose 6-dehydrogenase)
- sqv-5 (Chondroitin sulfate synthase sqv-5;Hexosyltransferase)
- sqv-6 (Xylosyltransferase sqv-6;protein xylosyltransferase)
- sqv-7 (UDP-sugar transporter sqv-7)
- sqv-8 (Galactosylgalactosylxylosylprotein 3-beta-glucuronosyltransferase sqv-8)
